# HG-9-91-01

Organism: Homo sapiens
Source: Probes & Drugs

Targets (5):
- MELK (maternal embryonic leucine zipper kinase): biochemical pActivity 6.84
- SIK1 (salt inducible kinase 1): inhibitor; biochemical pActivity 9.04; cellular pActivity 7.54
- SIK3 (SIK family kinase 3): inhibitor; biochemical pActivity 8.02; cellular pActivity 5.02
- SIK2 (salt inducible kinase 2): inhibitor; biochemical pActivity 8.18; cellular pActivity 7.2
- IL10 (interleukin 10): biochemical pActivity 6.66
